# AFF1 (ALF transcription elongation factor 1)

Organism: Homo sapiens
Source: RegNetwork

Targets (5):
MLLT1, MLLT3, SIAH1, SIAH2, SMAD9
